Phenotype: increased circulating anti-Mullerian hormone level
Species: Mus musculus
Database: Mouse Genome Informatics, Mammalian Phenotype annotations of single-gene genotypes
Description: increase in the concentration in the blood of the heterodimeric glycoprotein hormone that plays an essential role in sex determination in early embryonic development
Identifier: MP:0014514
Synonyms: elevated circulating AMH concentration
Parent terms: is a increased circulating hormone level; is a abnormal circulating anti-Mullerian hormone level

Genes whose perturbation gives this phenotype (1):
- Prkaa1 (protein kinase, AMP-activated, alpha 1 catalytic subunit): Prkaa1<tm1Sbj>/Prkaa1<tm1Sbj> PMID:35459945
